Gene set: LRP5
Species: Homo sapiens
Database: Harmonizome dataset Pathway Commons Protein-Protein Interactions
Description: low density lipoprotein receptor-related protein 5. This gene encodes a transmembrane low-density lipoprotein receptor that binds and internalizes ligands in the process of receptor-mediated endocytosis. This protein also acts as a co-receptor with Frizzled protein family members for transducing signals by Wnt proteins and was originally cloned on the basis of its association with type 1 diabetes mellitus in humans. This protein plays a key role in skeletal homeostasis and many bone density related diseases are caused by mutations in this gene. Mutations in this gene also cause familial exudative vitreoretinopathy. Alternative splicing results in multiple transcript variants. [provided by RefSeq, May 2014] (NCBI Entrez Gene Database, 4041)
Link: http://www.ncbi.nlm.nih.gov/gene/4041
Set type: interacting protein
Association: protein-protein associations from low-throughput or high-throughput protein-protein interaction data
Measurement: association by data aggregation

Genes (65):
APCDD1, APH1B, ARR3, ARRB1, ARRB2, AXIN1, CAPRIN2, CSNK1G2, DACT1, DKK1, DKK2, DKK4, DVL1, DVL2, DVL3, FZD1, FZD2, FZD4, FZD5, FZD6, FZD8, GNA11, GNA14, GNA15, GNAQ,
GNB1, GNB2, GNB3, GNB4, GNG10, GNG12, GNG13, GNG2, GNG3, GNG4, GNG5, GNG7, GNG8, GSK3B, HNF4A, KREMEN1, KREMEN2, MESD, MMP14, MMP15, MMP16, MMP17, MMP24, MMP25, NCSTN,
NDP, PSEN1, PSEN2, PSENEN, SAG, SMAD9, SOST, THBS1, TSPAN12, UBC, USP8, WNT1, WNT3A, WNT8A, WNT8B
